# glycosphingolipid binding

Organism: Bos taurus
Source: Gene Ontology annotations
Aspect: molecular function
Evidence codes: IEA electronic annotation

Binding to glycosphingolipid, a compound with residues of sphingoid and at least one monosaccharide.

Genes annotated directly (2):
- LAMA1 (laminin subunit alpha 1): enables, IEA
- PLEKHA8 (pleckstrin homology domain containing A8): enables, IEA

Further genes annotated to more specific terms (4):
CLIP3 EPDR1 MAG PSAP

Identifier: GO:0043208
Parent terms: is a sphingolipid binding; is a glycolipid binding
Child terms with annotated genes: ganglioside binding (4)
